Gene list: Cadherin signaling pathway
Species: Homo sapiens
Database: Harmonizome dataset PANTHER Pathways
Link: http://www.pantherdb.org/pathway/pathDetail.do?clsAccession=P00012
Set type: pathway
Association: protein-pathway associations from curated pathways
Measurement: association by literature curation

Genes (147):
- ACTA1 (actin alpha 1, skeletal muscle)
- ACTA2 (actin alpha 2, smooth muscle)
- ACTB (actin beta)
- ACTBL2 (actin beta like 2)
- ACTC1 (actin alpha cardiac muscle 1)
- ACTG1 (actin gamma 1)
- ACTG2 (actin gamma 2, smooth muscle)
- ACTR2 (actin related protein 2)
- CDH1 (cadherin 1)
- CDH10 (cadherin 10)
- CDH11 (cadherin 11)
- CDH12 (cadherin 12)
- CDH13 (cadherin 13)
- CDH15 (cadherin 15)
- CDH16 (cadherin 16)
- CDH17 (cadherin 17)
- CDH18 (cadherin 18)
- CDH19 (cadherin 19)
- CDH2 (cadherin 2)
- CDH20 (cadherin 20)
- CDH22 (cadherin 22)
- CDH23 (cadherin related 23)
- CDH24 (cadherin 24)
- CDH3 (cadherin 3)
- CDH4 (cadherin 4)
- CDH5 (cadherin 5)
- CDH6 (cadherin 6)
- CDH7 (cadherin 7)
- CDH8 (cadherin 8)
- CDH9 (cadherin 9)
- CDHR1 (cadherin related family member 1)
- CDHR2 (cadherin related family member 2)
- CELSR1 (cadherin EGF LAG seven-pass G-type receptor 1)
- CELSR2 (cadherin EGF LAG seven-pass G-type receptor 2)
- CELSR3 (cadherin EGF LAG seven-pass G-type receptor 3)
- CSNK2A1 (casein kinase 2 alpha 1)
- CSNK2A2 (casein kinase 2 alpha 2)
- CSNK2B (casein kinase 2 beta)
- CTNNB1 (catenin beta 1)
- CTNND1 (catenin delta 1)
- CTNND2 (catenin delta 2)
- DCHS1 (dachsous cadherin-related 1)
- EGFR (epidermal growth factor receptor)
- ERBB2 (erb-b2 receptor tyrosine kinase 2)
- ERBB3 (erb-b2 receptor tyrosine kinase 3)
- ERBB4 (erb-b2 receptor tyrosine kinase 4)
- FAT1 (FAT atypical cadherin 1)
- FAT2 (FAT atypical cadherin 2)
- FAT3 (FAT atypical cadherin 3)
- FER (FER tyrosine kinase)
- FYN (FYN proto-oncogene, Src family tyrosine kinase)
- FZD1 (frizzled class receptor 1)
- FZD10 (frizzled class receptor 10)
- FZD2 (frizzled class receptor 2)
- FZD3 (frizzled class receptor 3)
- FZD4 (frizzled class receptor 4)
- FZD5 (frizzled class receptor 5)
- FZD6 (frizzled class receptor 6)
- FZD7 (frizzled class receptor 7)
- FZD8 (frizzled class receptor 8)
- FZD9 (frizzled class receptor 9)
- GSK3B (glycogen synthase kinase 3 beta)
- LEF1 (lymphoid enhancer binding factor 1)
- PCDH1 (protocadherin 1)
- PCDH10 (protocadherin 10)
- PCDH11X (protocadherin 11 X-linked)
- PCDH11Y (protocadherin 11 Y-linked)
- PCDH12 (protocadherin 12)
- PCDH15 (protocadherin related 15)
- PCDH18 (protocadherin 18)
- PCDH19 (protocadherin 19)
- PCDH20 (protocadherin 20)
- PCDH7 (protocadherin 7)
- PCDH8 (protocadherin 8)
- PCDH9 (protocadherin 9)
- PCDHA1 (protocadherin alpha 1)
- PCDHA10 (protocadherin alpha 10)
- PCDHA11 (protocadherin alpha 11)
- PCDHA12 (protocadherin alpha 12)
- PCDHA13 (protocadherin alpha 13)
- PCDHA2 (protocadherin alpha 2)
- PCDHA3 (protocadherin alpha 3)
- PCDHA4 (protocadherin alpha 4)
- PCDHA5 (protocadherin alpha 5)
- PCDHA6 (protocadherin alpha 6)
- PCDHA7 (protocadherin alpha 7)
- PCDHA8 (protocadherin alpha 8)
- PCDHA9 (protocadherin alpha 9)
- PCDHAC1 (protocadherin alpha subfamily C, 1)
- PCDHAC2 (protocadherin alpha subfamily C, 2)
- PCDHB1 (protocadherin beta 1)
- PCDHB10 (protocadherin beta 10)
- PCDHB11 (protocadherin beta 11)
- PCDHB12 (protocadherin beta 12)
- PCDHB13 (protocadherin beta 13)
- PCDHB14 (protocadherin beta 14)
- PCDHB15 (protocadherin beta 15)
- PCDHB16 (protocadherin beta 16)
- PCDHB2 (protocadherin beta 2)
- PCDHB3 (protocadherin beta 3)
- PCDHB4 (protocadherin beta 4)
- PCDHB5 (protocadherin beta 5)
- PCDHB6 (protocadherin beta 6)
- PCDHB7 (protocadherin beta 7)
- PCDHB8 (protocadherin beta 8)
- PCDHGA1 (protocadherin gamma subfamily A, 1)
- PCDHGA10 (protocadherin gamma subfamily A, 10)
- PCDHGA11 (protocadherin gamma subfamily A, 11)
- PCDHGA12 (protocadherin gamma subfamily A, 12)
- PCDHGA2 (protocadherin gamma subfamily A, 2)
- PCDHGA3 (protocadherin gamma subfamily A, 3)
- PCDHGA5 (protocadherin gamma subfamily A, 5)
- PCDHGA6 (protocadherin gamma subfamily A, 6)
- PCDHGA7 (protocadherin gamma subfamily A, 7)
- PCDHGA8 (protocadherin gamma subfamily A, 8)
- PCDHGB1 (protocadherin gamma subfamily B, 1)
- PCDHGB2 (protocadherin gamma subfamily B, 2)
- PCDHGB4 (protocadherin gamma subfamily B, 4)
- PCDHGB6 (protocadherin gamma subfamily B, 6)
- PCDHGB7 (protocadherin gamma subfamily B, 7)
- PCDHGC3 (protocadherin gamma subfamily C, 3)
- PCDHGC4 (protocadherin gamma subfamily C, 4)
- PCDHGC5 (protocadherin gamma subfamily C, 5)
- PTPN1 (protein tyrosine phosphatase non-receptor type 1)
- SRC (SRC proto-oncogene, non-receptor tyrosine kinase)
- TCF7L1 (transcription factor 7 like 1)
- TCF7L2 (transcription factor 7 like 2)
- WNT1 (Wnt family member 1)
- WNT10A (Wnt family member 10A)
- WNT10B (Wnt family member 10B)
- WNT11 (Wnt family member 11)
- WNT16 (Wnt family member 16)
- WNT2 (Wnt family member 2)
- WNT2B (Wnt family member 2B)
- WNT3 (Wnt family member 3)
- WNT3A (Wnt family member 3A)
- WNT4 (Wnt family member 4)
- WNT5A (Wnt family member 5A)
- WNT5B (Wnt family member 5B)
- WNT6 (Wnt family member 6)
- WNT7A (Wnt family member 7A)
- WNT7B (Wnt family member 7B)
- WNT8A (Wnt family member 8A)
- WNT8B (Wnt family member 8B)
- WNT9A (Wnt family member 9A)
- WNT9B (Wnt family member 9B)
- YES1 (YES proto-oncogene 1, Src family tyrosine kinase)
